PPFIBP2
Homo sapiens, Harmonizome dataset Pathway Commons Protein-Protein Interactions

PTPRF interacting protein, binding protein 2 (liprin beta 2). This gene encodes a member of the LAR protein-tyrosine phosphatase-interacting protein (liprin) family. The encoded protein is a beta liprin and plays a role in axon guidance and neuronal synapse development by recruiting LAR protein-tyrosine phosphatases to the plasma membrane. Alternatively spliced transcript variants encoding multiple isoforms have been observed for this gene. [provided by RefSeq, Feb 2012] (NCBI Entrez Gene Database, 8495)

Link: http://www.ncbi.nlm.nih.gov/gene/8495
Set type: interacting protein
Association: protein-protein associations from low-throughput or high-throughput protein-protein interaction data
Measurement: association by data aggregation

Genes (11):
APP, CRK, CRKL, DTNB, PPFIA1, PPFIA2, PPFIA3, PRNP, PTPRC, SFN, TSG101
